GO term: macrophage migration inhibitory factor binding
Species: Xenopus tropicalis
Database: Gene Ontology annotations
Description: Binding to the cytokine, macrophage migration inhibitory factor.
Identifier: GO:0035718
Synonyms: MIF binding
Parent terms: is a cytokine binding
Aspect: molecular function
Evidence codes: IEA electronic annotation

Genes annotated directly (1):
- cd74 (CD74 molecule): enables, IEA
